Set: TG(18:1(9Z)/20:2n6/20:2n6)
Species: Homo sapiens
Database: Harmonizome dataset HMDB Metabolites of Enzymes
Link: http://www.hmdb.ca/metabolites/HMDB50048
Set type: metabolite
Association: protein-metabolite associations by manual literature curation
Measurement: association by literature curation

Genes (34):
APOA1, APOA4, APOA5, APOB, APOC3, APOE, CD36, CEL, CES1, CETP, CPT1A, CPT1B, CPT2, DGAT1, DGAT2, LIPA, LIPC, LIPE, LIPF, LIPG, LPL, MGLL, MOGAT1, MOGAT2, MOGAT3,
MTTP, P4HB, PLB1, PNLIP, PNLIPRP1, PNLIPRP2, PNPLA3, PNPLA4, SLC27A1
